Organism: Homo sapiens
Source: Alliance of Genome Resources disease annotations
Evidence codes: IAGP association of genotype and phenotype

Associated genes (1):
- CHD2 (chromodomain helicase DNA binding protein 2): implicated, IAGP

Disease: developmental and epileptic encephalopathy 94
A developmental and epileptic encephalopathy characterized by onset of multiple seizure types in the first few years of life and associated with poor prognosis and that has material basis in heterozygous mutation in the CHD2 gene on chromosome 15q26.
Identifier: DOID:0081325
Synonyms: CHD2-related disorder; DEE94
Parent terms: is a developmental and epileptic encephalopathy
